CIMAP3 (Homo sapiens): relations recorded in curated interaction databases

CIMAP3 interacts with ANAPC1 (IntAct/BioGRID) [PMID 26186194, 28514442, 33961781]; ANAPC5 (BioGRID) [PMID 26186194]; CRNN (BioGRID) [PMID 26186194, 33961781]; CSNK1G1 (IntAct/BioGRID) [PMID 28514442, 33961781]; DAAM1 (IntAct/BioGRID) [PMID 26186194, 28514442, 33961781]; DUSP28 (IntAct/BioGRID) [PMID 26186194, 28514442]; EPHA2 (IntAct/BioGRID) [PMID 26186194, 28514442]; GNAQ (IntAct/BioGRID) [PMID 26186194, 28514442]; PSMG3 (IntAct/BioGRID) [PMID 26186194, 28514442, 33961781]; RAP2A (BioGRID) [PMID 26186194]; YES1 (BioGRID) [PMID 26186194].